Disease: immunodeficiency 118
Species: Drosophila melanogaster
Database: Alliance of Genome Resources disease annotations
Description: A primary immunodeficiency disease that is characterized by increased susceptibility to the development of disseminated mycobacterial infections in infancy, notably after BCG vaccination and that has material basis in hemizygous mutation in the MCTS1 gene on chromosome Xq24.
Identifier: DOID:0061084
Synonyms: IMD118; Immunodeficiency 118, mycobacteriosis; Immunodeficiency 118, mycobacteriosis, X-linked recessive
Parent terms: is a X-linked recessive disease; is a primary immunodeficiency disease
Evidence codes: IEA electronic annotation

Associated genes (1):
- MCTS1 (Malignant T cell amplified sequence 1): implicated via orthology, IEA based on MCTS1 (Hsa)
